# regulation of monocyte differentiation (GO:0045655)

Organism: Homo sapiens
Source: miEAA, GO Annotations indirect mature

microRNAs (64):
hsa-miR-19a-3p, hsa-miR-4517, hsa-miR-148b-3p, hsa-miR-6507-3p, hsa-miR-6821-5p, hsa-miR-1468-3p, hsa-miR-367-5p, hsa-miR-4639-5p, hsa-miR-335-3p, hsa-miR-6882-3p, hsa-miR-548aw, hsa-miR-548aj-5p, hsa-miR-33a-5p, hsa-miR-762, hsa-miR-208a-5p, hsa-miR-30d-3p, hsa-miR-7853-5p, hsa-miR-122-5p, hsa-miR-577, hsa-miR-218-5p, hsa-miR-548x-5p, hsa-miR-511-3p, hsa-miR-19b-3p, hsa-miR-105-5p, hsa-miR-3671,
hsa-miR-4480, hsa-miR-486-5p, hsa-miR-190a-3p, hsa-miR-30e-3p, hsa-miR-30a-3p, hsa-miR-497-3p, hsa-miR-100-5p, hsa-miR-9-5p, hsa-miR-431-5p, hsa-miR-27b-5p, hsa-miR-22-3p, hsa-miR-649, hsa-let-7c-3p, hsa-miR-335-5p, hsa-miR-146a-5p, hsa-miR-34a-5p, hsa-miR-1181, hsa-miR-320a-3p, hsa-miR-512-3p, hsa-miR-223-5p, hsa-miR-1277-5p, hsa-miR-1264, hsa-miR-208b-5p, hsa-miR-1-3p, hsa-miR-512-5p,
hsa-miR-556-5p, hsa-miR-152-3p, hsa-miR-148a-3p, hsa-miR-548g-5p, hsa-miR-607, hsa-miR-578, hsa-miR-526b-5p, hsa-miR-561-3p, hsa-miR-5195-5p, hsa-miR-4276, hsa-miR-8485, hsa-miR-5011-5p, hsa-miR-548f-5p, hsa-miR-1229-3p
